# CD27 receptor binding

Organism: Mus musculus
Source: Gene Ontology annotations
Aspect: molecular function
Evidence codes: IEA electronic annotation; IPI physical interaction; ISO sequence orthology

Binding to a CD27, a receptor found on the surface of T cells and some B cells and NK cells.

Genes annotated directly (1):
- Siva1 (SIVA1, apoptosis-inducing factor): enables, IPI with Cd27 PMID:12478477; IEA; ISO

Identifier: GO:0005175
Parent terms: is a tumor necrosis factor receptor superfamily binding
